Organism: Homo sapiens
Source: DrugCentral

Targets (23):
- PDE1C (phosphodiesterase 1C): pIC50 6.57; enzyme
- PDE3A (phosphodiesterase 3A): pIC50 5.15; enzyme
- SLCO1B3 (solute carrier organic anion transporter family member 1B3): inhibitor; pIC50 6.1; transporter
- PDE4B (phosphodiesterase 4B): pIC50 5.11; enzyme
- ADORA1 (adenosine A1 receptor): pKi 6.06; gpcr
- PDE3B (phosphodiesterase 3B): pIC50 5.15; enzyme
- PDE1B (phosphodiesterase 1B): pIC50 6.57; enzyme
- PDE8A (phosphodiesterase 8A): pIC50 4; enzyme
- PDE9A (phosphodiesterase 9A): pIC50 5.47; enzyme
- PDE2A (phosphodiesterase 2A): pIC50 4.2; enzyme
- PDE4C (phosphodiesterase 4C): pIC50 5.11; enzyme
- KCNH2 (potassium voltage-gated channel subfamily H member 2): pIC50 5.48; ion channel
- PDE11A (phosphodiesterase 11A): pIC50 5.64; enzyme
- PDE7A (phosphodiesterase 7A): pIC50 5.33; enzyme
- ADORA2A (adenosine A2a receptor): pKi 6.7; gpcr
- PDE10A (phosphodiesterase 10A): pIC50 5.51; enzyme
- PDE6A (phosphodiesterase 6A): enzyme
- ABCC5 (ATP binding cassette subfamily C member 5): pKi 5.92; transporter
- PDE4D (phosphodiesterase 4D): pIC50 4.7; enzyme
- PDE4A (phosphodiesterase 4A): pIC50 5.11; enzyme
- PDE6C (phosphodiesterase 6C): pIC50 7.41; enzyme
- PDE5A (phosphodiesterase 5A): inhibitor; mechanism of action; pIC50 9; enzyme
- PDE1A (phosphodiesterase 1A): pIC50 6.57; enzyme

Compound: sildenafil
